Organism: Homo sapiens
Source: Harmonizome dataset GeneRIF Biological Term Annotations
Set type: biological term
Association: gene-biological term associations from literature-supported statements describing functions of genes
Measurement: association by literature curation

Genes (5):
HPGDS KCNH2 UGT1A10 UGT1A6 UGT1A9

Gene set: alkaloid
Any of the naturally occurring, basic nitrogen compounds (mostly heterocyclic) occurring mostly in the plant kingdom, but also found in bacteria, fungi, and animals. By extension, certain neutral compounds biogenetically related to basic alkaloids are also classed as alkaloids. Amino acids, peptides, proteins, nucleotides, nucleic acids, amino sugars and antibiotics are not normally regarded as alkaloids. Compounds in which the nitrogen is exocyclic (dopamine, mescaline, serotonin, etc.) are usually classed as amines rather than alkaloids. (Chemical Entities of Biological Interest Ontology, CHEBI_22315)
